Organism: Homo sapiens
Source: miEAA, miRTarBase mature

microRNAs (138):
- hsa-let-7i-5p
- hsa-miR-302b-3p
- hsa-miR-7114-3p
- hsa-miR-373-3p
- hsa-miR-617
- hsa-miR-4677-3p
- hsa-miR-526b-3p
- hsa-let-7f-5p
- hsa-miR-520a-3p
- hsa-miR-16-1-3p
- hsa-miR-17-5p
- hsa-let-7b-5p
- hsa-miR-6506-5p
- hsa-miR-2682-3p
- hsa-miR-6771-5p
- hsa-let-7a-5p
- hsa-miR-4316
- hsa-miR-6825-5p
- hsa-miR-4500
- hsa-miR-98-5p
- hsa-miR-93-5p
- hsa-miR-339-5p
- hsa-miR-509-3p
- hsa-miR-5588-3p
- hsa-miR-2114-5p
- hsa-miR-4668-3p
- hsa-miR-376a-2-5p
- hsa-miR-6831-5p
- hsa-miR-372-3p
- hsa-miR-6778-3p
- hsa-miR-514a-3p
- hsa-miR-6734-5p
- hsa-miR-3616-3p
- hsa-miR-204-3p
- hsa-miR-4795-3p
- hsa-miR-4721
- hsa-miR-4731-5p
- hsa-miR-4735-5p
- hsa-miR-4438
- hsa-miR-2110
- hsa-miR-7151-3p
- hsa-miR-126-5p
- hsa-miR-548at-5p
- hsa-miR-6810-5p
- hsa-miR-7843-5p
- hsa-miR-92a-1-5p
- hsa-miR-6746-5p
- hsa-miR-4650-5p
- hsa-let-7d-5p
- hsa-miR-4268
- hsa-miR-6505-3p
- hsa-miR-512-3p
- hsa-miR-3065-3p
- hsa-miR-6781-3p
- hsa-miR-6504-3p
- hsa-miR-5089-5p
- hsa-miR-6736-3p
- hsa-miR-370-5p
- hsa-miR-520e-3p
- hsa-miR-449b-3p
- hsa-miR-1226-5p
- hsa-miR-1207-5p
- hsa-miR-488-3p
- hsa-let-7e-5p
- hsa-miR-6879-5p
- hsa-miR-6783-3p
- hsa-miR-3175
- hsa-miR-150-5p
- hsa-miR-106b-5p
- hsa-miR-1343-5p
- hsa-miR-3908
- hsa-miR-3927-3p
- hsa-miR-1343-3p
- hsa-miR-4646-5p
- hsa-miR-4635
- hsa-miR-7977
- hsa-miR-619-5p
- hsa-miR-3937
- hsa-miR-202-3p
- hsa-miR-548p
- hsa-miR-302a-3p
- hsa-miR-4267
- hsa-miR-939-5p
- hsa-miR-6857-5p
- hsa-miR-520h
- hsa-miR-6834-5p
- hsa-miR-320a-3p
- hsa-miR-5589-5p
- hsa-let-7c-5p
- hsa-miR-383-3p
- hsa-miR-519d-3p
- hsa-miR-520d-3p
- hsa-miR-514b-3p
- hsa-miR-302c-3p
- hsa-miR-450a-2-3p
- hsa-miR-19a-3p
- hsa-miR-583
- hsa-miR-92a-3p
- hsa-miR-1294
- hsa-miR-4256
- hsa-miR-6744-3p
- hsa-miR-6878-3p
- hsa-miR-1-3p
- hsa-miR-520c-3p
- hsa-miR-4252
- hsa-miR-302d-3p
- hsa-miR-302e
- hsa-miR-20a-5p
- hsa-miR-20b-3p
- hsa-miR-520b-3p
- hsa-miR-4436b-3p
- hsa-miR-6742-3p
- hsa-miR-19b-3p
- hsa-miR-6763-5p
- hsa-miR-4477a
- hsa-miR-1304-5p
- hsa-miR-520g-3p
- hsa-miR-4632-5p
- hsa-miR-3150a-3p
- hsa-miR-197-3p
- hsa-miR-4743-5p
- hsa-miR-939-3p
- hsa-miR-4757-5p
- hsa-miR-6852-5p
- hsa-miR-7973
- hsa-miR-20b-5p
- hsa-miR-6716-5p
- hsa-let-7g-5p
- hsa-miR-106a-5p
- hsa-miR-484
- hsa-miR-345-5p
- hsa-miR-6721-5p
- hsa-miR-1180-5p
- hsa-miR-6735-5p
- hsa-miR-4458
- hsa-miR-4763-3p
- hsa-miR-5683
- hsa-miR-6720-3p

microRNA set: CBX5
